Organism: Homo sapiens
Source: Orphanet rare diseases and associated genes

Associated genes (1):
- LRPPRC (leucine rich pentatricopeptide repeat containing): disease-causing germline mutation(s), PMID:12529507

Disease: Congenital lactic acidosis, Saguenay-Lac-Saint-Jean type
A rare degenerative mitochondrial disease characterized by chronic metabolic acidosis, hypotonia, facial dysmorphism and delayed development.
Identifier: ORPHA:70472
Parent terms: is a Mitochondrial oxidative phosphorylation disorder due to nuclear DNA anomalies; is a Neurometabolic disease; is a Mitochondrial disease with peripheral neuropathy; is a Mitochondrial disease with epilepsy; is a Supranuclear eye movement disorder
